Relations of Homo sapiens RAB3IL1 in MSigDB transcription factor motif sets, through Pathway Commons

RAB3IL1 has its expression controlled by ARNT; MAX; MYC.